regulation of Cdc42 protein signal transduction (GO:0032489)
Mus musculus, miEAA, GO Annotations indirect mature

microRNAs (14):
mmu-miR-301b-3p, mmu-miR-223-3p, mmu-miR-17-5p, mmu-miR-425-5p, mmu-miR-33-3p, mmu-miR-33-5p, mmu-miR-9-5p, mmu-miR-758-3p, mmu-miR-340-5p, mmu-miR-144-3p, mmu-miR-200a-3p, mmu-miR-26a-5p, mmu-miR-324-3p, mmu-miR-24-3p
